mature primary spermatocyte
Drosophila melanogaster, Alliance of Genome Resources curated wild-type expression

Late, fully grown primary spermatocyte with a large central nucleus, blocky in appearance, often with indentations or grooves, containing Y-loops and a prominent nucleolus. The second nuclear membrane is fully formed. It has a highly developed endoplasmic reticulum, with mitochondria between the cisternae.

Identifier: FBbt:00057169
Synonyms: apolar spermatocyte
Parent terms: is a primary spermatocyte; part of mature primary spermatocyte cyst

Genes expressed here (5):
- fest (wurstfest): (adult stage, in situ reporter) PMID:26443637
- Rbp4 (RNA-binding protein 4): (adult stage, in situ reporter) PMID:26443637
- Ste12DOR (Stellate 12D orphon): (adult stage, RNA in situ) PMID:15254241
- topi (matotopetli): (adult stage, immunohistochemistry) PMID:17360778; (spermatogenesis, immunohistochemistry) PMID:17360778
- Trf2 (TATA box binding protein-related factor 2): (spermatogenesis, immunohistochemistry) PMID:17015475
